Disease: hereditary spastic paraplegia 92
Species: Danio rerio
Database: Alliance of Genome Resources disease annotations
Description: A hereditary spastic paraplegia that has material basis in homozygous or compound heterozygous mutation in the FICD gene on chromosome 12q23.
Identifier: DOID:0070644
Synonyms: autosomal recessive spastic paraplegia 92; SPG92
Parent terms: is a autosomal recessive disease; is a hereditary spastic paraplegia
Evidence codes: IEA electronic annotation

Associated genes (1):
- ficd (FIC domain protein adenylyltransferase): implicated via orthology, IEA based on FICD (Hsa)
